Set: PMC6170713-NIHMS1501646-supplement-Sup Table 1.Xlsx-187 Down-Regulated genes-ABCC2
Species: Homo sapiens
Database: Enrichr library Rummagene signatures
Study: PMC6170713
Set type: gene sets mined from supplementary tables of open-access papers
Resource: https://rummagene.com/

Labelled down (186):
AKR1C1, MED18, KLHL14, MIA2, CAVIN2, SLC3A1, PRKAR2B, CTAGE9, MMAA, KIAA1958, TMTC3, BCL2L13, SLC2A2, FRAS1, DNAJB4, ZKSCAN7, AKR1C4, CTAGE15, PTGR1, HERPUD1, UGT1A10, RBM47, RASSF8, CCDC28A, ERMAP,
CDKL1, WDR19, NFE2L1, GULP1, RUFY3, BCL9, RTN4, BHMT2, MOB1B, MEGF9, CTAGE6, SIPA1L1, TPD52L1, B4GALT5, KIF21A, TMEM87A, KLHL24, HELQ, CTAGE1, SWT1, YOD1, ENTPD5, KCNJ2, FBXL5, SLC7A7,
CRYL1, CREG1, SHROOM4, RAB3IP, TPP1, GLUD1, EML4, CMBL, ZNF697, PDSS2, CLSTN1, OSBPL8, MARF1, CERT1, MSRA, SLC44A1, ZYG11B, ENPEP, HSPA4L, COL4A4, WBP1L, TNKS, COL4A3, LIN7A, BCAR3,
BAZ2B, ATP6V1A, FADS2, SLC17A3, UGT1A8, RBM15, SLC12A6, CPEB2, FPGT, DOK6, CLCN3, SGK2, RRAGC, EGF, HTR2B, UNK, CTSC, GALM, HIPK3, SLC39A8, METTL9, GOLPH3L, PELI2, GOT1, PAPPA,
TM7SF3, FMNL2, APBB1IP, HOMER1, ALCAM, ZNF852, ATP5MC3, NCKAP1, NR5A2, MOB3B, CAMK2D, CTAGE8, MAP7, PHYH, DIPK2A, BBS12, OSGIN2, PHF8, TSHZ1, NOVA1, ASPH, UGT1A9, CHPT1, DDIT4, SLC7A11,
AKR1C2, RFX7, ADGRL2, HS2ST1, TFEC, MBNL1, SPTLC3, SEMA5A, EPB41L4A, EPC1, DDX17, CDK19, NET1, NFIB, ALDH1A1, TOMM70, MANEA, FRYL, KBTBD7, IDH1, UGT1A7, SIK3, GRB14, NBEAL1, PPARGC1A,
GOLM2, RERE, PLEKHA5, AFMID, NR1H4, PPM1B, CTAGE4, GBE1, KCNJ16, MAP2K6, SLC25A30, PLAC8, PREPL, AKR1C3, AK5, GUCY1B1, PNRC1, SLC4A4, AFP, PIK3R1, AKAP7, CA2, ADGRA3, PLXDC2, GCLC,
KLHL4, ACO2, CREBRF, ZMAT3, MPC1, GLUD2, STX3, TNRC6B, PARS2, ZNF770, OGDH
